Disease: Noonan syndrome 8
Species: Homo sapiens
Database: Alliance of Genome Resources disease annotations
Description: A Noonan syndrome that has material basis in caused by heterozygous mutation in the RIT1 gene on chromosome 1q22.
Identifier: DOID:0060586
Synonyms: NS8; RIT1-RELATED CONDITION
Parent terms: is a autosomal dominant disease; is a Noonan syndrome
Evidence codes: IAGP association of genotype and phenotype; IEA electronic annotation

Associated genes (1):
- RIT1 (Ras like without CAAX 1): implicated, IAGP | implicated via orthology, IEA based on Rit1 (Mmu)
